Organism: Homo sapiens
Source: ChEA3 tissue library, innate immunity
Content: genes co-expressed with the factor in samples of this tissue

Co-expressed genes (300):
CENPB, ZNF205, ZNF358, CDC34, HOMER3, MBD3, HRAS, PTDSS2, ZNF579, DAPK3, FZR1, SCAF1, NELFB, STK11, LZTS2, ENKD1, ZNF428, CLTB, PHF23, C8orf58, SART1, ZNF768, B3GALT6, ARFGAP1, STUB1,
MIER2, RABL6, PTOV1, AGAP3, FKBP8, FAM50A, ABHD17A, DNAJC5, EVA1B, LEMD2, IER5L, TMEM203, GADD45GIP1, VPS18, PKN1, RNASE1, C11orf68, TMUB1, EPHB2, HDAC11, SGTA, MAP2K2, PPP6R2, ZFPM1, CLTA,
VPS4A, TSR3, GTF2F1, RASA4B, NENF, EPN1, TFPT, CTD-2192J16.22, WASH6P, HTRA1, MAP7D1, SNRNP70, C1QA, SGSM2, RGL2, BAX, RENBP, CUEDC1, ZNF777, TMEM265, CEMP1, BCL7C, CST3, CLEC11A, CRTC1,
PRSS36, ENG, WASH3P, PPP4C, C1orf216, SAMD11, RPS4Y1, SLC66A2, CTB-50L17.10, CPTP, EMC10, TMEM259, CD2BP2, SAT2, PITHD1, MZT2B, CTU1, STAB1, NFKBIL1, MCRIP2, SSBP4, XAB2, DPP7, CASKIN2, PIGQ,
SLC2A8, CNRIP1, PLCB3, NPC2, TUSC2, SIRT6, OS9, PHC2, TSPAN4, KREMEN2, RCN3, CFAP410, CYBA, LMNA, E4F1, TRMU, DTX1, EEPD1, FO538757.1, AKAP8L, MSRB2, PWWP2B, RP13-512J5.1, PPP1R37, TM2D2,
NBL1, MCRIP1, OR2AT1P, ABHD12, MIB2, AP2S1, DNASE1L2, IRF2BP1, TPBGL, SEMA6B, GNB2, TMEM250, FAAP20, SDF4, RRP36, ITGB5, BAD, CXXC5, PPP1R12C, RBM42, MAP1S, TMEM79, CORT, TMEM51, EGLN2,
SYT6, PPAN, NPDC1, PNMA6A, TRIP6, MRPL41, AC104534.3, RASAL1, CHST13, EXOC3, P2RY11, RP11-710M11.1, SH3GL1, RNASEK-C17orf49, LRFN4, MXD4, METRNL, CCDC61, RGS10, ANAPC2, RTL5, CCDC152, ACTR1A, GFER, PHETA1,
PGAP3, MELTF, FCGRT, OGFOD3, LRRC14, GAS2L1, NISCH, GS1-393G12.13, RFNG, VEGFB, ANKDD1A, DNLZ, COL23A1, FAM20C, CLEC3B, CFD, CHMP1A, TATDN2, KIFC3, TBCD, RAB3IL1, LTC4S, FAM151A, ZFYVE19, KLHL22,
TRPM2, RHBDD3, BIN1, ZNF444, NKX6-2, TPGS1, ZNF219, CNTROB, GIPC1, ATOSB, ARMC9, PRELID3A, ZNF653, ARL6IP4, TNFRSF1A, ENTR1, LMTK1, ARSA, GPX1, SAMD1, PES1, ARHGAP4, NT5DC2, CCAR2, FOLR2,
RP4-583P15.15, GPATCH3, SLC16A3, LGI2, AXIN1, EMILIN3, CISD3, ECM1, PDRG1, HEYL, ARL8A, FBXL15, COPRS, KIAA2013, SRRM3, TPD52L2, WASH2P, ZACN, TAOK2, SENP3, BGLAP, TCAP, SCAMP4, CCDC137, KCTD2,
TPRA1, LYL1, RP3-336K20__B.2, RAC1, TESK1, POLR2L, EDF1, TSPAN15, BRMS1, SCX, ALYREF, SAP30L, RP11-2C24.9, AMDHD2, RP11-178C3.1, STARD10, MRPL28, AP2A2, PIERCE1, HS3ST1, AP5Z1, DDAH2, SUPT5H, SNX8, CTDNEP1,
CERK, CCDC124, ANKRD9, CCDC92, ABCD4, NOP53, RBM15B, SLC39A13, SORBS3, TMEM115, SLC12A5, RNF25, CTSF, SNF8, SPRN, CTD-2510F5.6, PQBP1, VKORC1, SLC5A10, RP9P, SMAD6, CATSPERH, TOM1, ZNF703, RP11-435I10.4

Transcription factor: ZNF629 (zinc finger protein 629)
